Organism: Homo sapiens
Source: Comparative Toxicogenomics Database

Therapeutic target genes (3):
- DNASE1 (deoxyribonuclease 1): PMID 28780505
- PLAT (plasminogen activator, tissue type): PMID 25331496
- TFPI (tissue factor pathway inhibitor): PMID 23727623

Marker or mechanism genes (2):
- OVAAL (ovarian adenocarcinoma amplified long non-coding RNA): PMID 29986831
- PTGFR (prostaglandin F receptor): PMID 1219628

Disease: Airway Obstruction
Identifier: MESH:D000402
